GO term: chromosome, telomeric region
Species: Danio rerio
Database: Gene Ontology annotations
Description: The end of a linear chromosome, required for the integrity and maintenance of the end. A chromosome telomere usually includes a region of telomerase-encoded repeats the length of which rarely exceeds 20 bp each and that permits the formation of a telomeric loop (T-loop). The telomeric repeat region is usually preceded by a sub-telomeric region that is gene-poor but rich in repetitive elements. Some telomeres only consist of the latter part (for eg. D. melanogaster telomeres).
Identifier: GO:0000781
Parent terms: is a chromosomal region
Child terms with annotated genes: chromosome, telomeric repeat region (10)
Aspect: cellular component
Evidence codes: IBA biological aspect of ancestor; IEA electronic annotation; ISS sequence or structural similarity

Genes annotated directly (7):
- stn1 (STN1 subunit of CST complex): located in, ISS; IEA
- dclre1b (DNA cross-link repair 1B): is active in, IBA | located in, ISS; IEA
- rnf8 (ring finger protein 8, E3 ubiquitin protein ligase): located in, ISS
- terf2ip (telomeric repeat binding factor 2, interacting protein): located in, ISS; IEA
- terb2 (telomere repeat binding bouquet formation protein 2): located in, ISS
- lrwd1 (leucine-rich repeats and WD repeat domain containing 1): located in, ISS; IEA
- nbn (nibrin): is active in, ISS | located in, IEA

Genes annotated directly: located in, IEA (20):
acd, atrx, atrxl, ctc1, dhx36, hmbox1a, hmbox1b, nsmce1, rad50, rad51d, rbbp4, rif1, smc5, smg6, ten1, terf1, terf2, tnksa, tnksb, znf827

Further genes annotated to more specific terms (3):
- rad17 (RAD17 checkpoint clamp loader component)
- tinf2 (TERF1 (TRF1)-interacting nuclear factor 2)
- zgc:113263 (zgc:113263)
